GO term: chondroitin sulfate proteoglycan biosynthetic process
Species: Drosophila melanogaster
Database: Gene Ontology annotations
Description: The chemical reactions and pathways resulting in the formation of chondroitin sulfate proteoglycans, which consist of a core protein linked to a chondroitin sulfate glycosaminoglycan. The chondroitin sulfate chain is composed of the repeating disaccharide unit beta-(1,4)-D-glucuronic acid-beta-(1,3)-N-acetyl-D-galactosamine, the latter of which can be O-sulfated. Chondroitin sulfate chains are covalently linked to serine/threonine residues (O-linked) of the core protein via a tetrasaccharide linker sequence (xylose-galactose-galactose-glucuronate).
Identifier: GO:0050650
Synonyms: chondroitin sulfate proteoglycan anabolism; chondroitin sulfate proteoglycan biosynthesis; chondroitin sulfate proteoglycan formation; chondroitin sulfate proteoglycan synthesis; chondroitin sulphate proteoglycan biosynthesis; chondroitin sulphate proteoglycan biosynthetic process
Parent terms: is a proteoglycan biosynthetic process; is a chondroitin sulfate proteoglycan metabolic process; is a protein O-linked glycosylation via xylose
Child terms with annotated genes: glycosaminoglycan-protein linkage region biosynthetic process (4)
Aspect: biological process
Evidence codes: IBA biological aspect of ancestor; IDA direct assay; IMP mutant phenotype; ISS sequence or structural similarity

Genes annotated directly (12):
- GlcAT-P (Glucuronyltransferase P): involved in, IBA
- Chpf (Chondroitin polymerizing factor): involved in, IMP PMID:41062067; IBA
- Csgalnact (Chondroitin sulfate N-acetylgalactosaminyltransferase): involved in, IMP PMID:41062067; IBA
- GlcAT-S (Glucuronyltransferase S): involved in, IBA
- beta4GalT7 (beta-4-galactosyltransferase 7): involved in, IMP PMID:12215432
- CG31743 (uncharacterized protein): involved in, IMP PMID:36897575; IMP PMID:41062067
- beta3GalTII (beta-1,3-Galactosyltransferase II): involved in, ISS
- oxt (peptide O-xylosyltransferase): involved in, IDA PMID:11929872; IMP PMID:25940448; IBA
- CG15385 (uncharacterized protein): involved in, IBA
- GlcAT-I (Glucuronyltransferase I): involved in, ISS; IBA
- sgl (sugarless): involved in, IMP PMID:10806213
- Chsy (Chondroitin sulfate synthase): involved in, IMP PMID:36897575; IMP PMID:37694610; IMP PMID:41062067; IBA
